Marshall-Smith syndrome
Xenopus laevis, Alliance of Genome Resources disease annotations

A syndrome that is characterized by advanced bone age, failure to thrive, respiratory problems, dysmorphic facial features, and variable mental retardation.

Identifier: DOID:0050858
Synonyms: MRSHSS
Parent terms: is a septooptic dysplasia; is a bone development disease; is a syndrome; is a Multiple Abnormalities; is a Craniofacial Abnormalities
Evidence codes: IEA electronic annotation

Associated genes (2):
- nfix.L (nuclear factor I X): implicated via orthology, IEA based on NFIX (Hsa)
- nfix.S (nuclear factor I X): implicated via orthology, IEA based on NFIX (Hsa)
